Organism: Homo sapiens
Source: Harmonizome dataset JASPAR Predicted Transcription Factor Targets
Set type: transcription factor
Association: target gene-transcription factor associations predicted using known transcription factor binding site motifs
Measurement: association by computational motif search

Genes (53):
- PRRC2A (proline rich coiled-coil 2A)
- RFLNB (refilin B)
- CHST2 (carbohydrate sulfotransferase 2)
- LIPI (lipase I)
- HLA-E (major histocompatibility complex, class I, E)
- ZDHHC16 (zDHHC palmitoyltransferase 16)
- HOXD9 (homeobox D9)
- VARS1 (valyl-tRNA synthetase 1)
- ATP6V1G2-DDX39B (ATP6V1G2-DDX39B readthrough (NMD candidate))
- FCGR1BP (Fc gamma receptor Ib, pseudogene)
- RNF38 (ring finger protein 38)
- HCP5 (HLA complex P5)
- REXO1L1P (REXO1 like 1, pseudogene)
- GNL1 (G protein nucleolar 1)
- TNF (tumor necrosis factor)
- TNXB (tenascin XB)
- NBPF14 (NBPF member 14)
- GPHRB (golgi pH regulator B)
- TRIM26 (tripartite motif containing 26)
- GTPBP6 (GTP binding protein 6)
- LINC00518 (long independently transcribed non-coding RNA 518)
- TRIM40 (tripartite motif containing 40)
- CDX2 (caudal type homeobox 2)
- NEU1 (neuraminidase 1)
- SSBP2 (single stranded DNA binding protein 2)
- MIR30B (microRNA 30b)
- REXO1L2P (REXO1 like 2, pseudogene)
- MIR3648-1 (microRNA 3648-1)
- FLOT1 (flotillin 1)
- SLC25A26 (solute carrier family 25 member 26)
- LOC388942
- BRD2 (bromodomain containing 2)
- OR5T3 (olfactory receptor family 5 subfamily T member 3)
- HCG26 (HLA complex group 26)
- RNF39 (ring finger protein 39)
- CYP21A2 (cytochrome P450 family 21 subfamily A member 2)
- DDX39B (DExD-box helicase 39B)
- WASHC2A (WASH complex subunit 2A)
- ZFP57 (ZFP57 zinc finger protein)
- RARB (retinoic acid receptor beta)
- MIR3687-1
- TCF19 (transcription factor 19)
- LINC00685 (long independently transcribed non-coding RNA 685)
- EYA1 (EYA transcriptional coactivator and phosphatase 1)
- PARP4 (poly(ADP-ribose) polymerase family member 4)
- FRS3 (fibroblast growth factor receptor substrate 3)
- EHMT2 (euchromatic histone lysine methyltransferase 2)
- MTRFR (mitochondrial translation release factor in rescue)
- ZNF641 (zinc finger protein 641)
- GCN1 (GCN1 activator of EIF2AK4)
- LOC401242
- LSM2 (LSM2 homolog, U6 small nuclear RNA and mRNA degradation associated)
- MILR1 (mast cell immunoglobulin like receptor 1)

Gene set: HLF
hepatic leukemia factor. This gene encodes a member of the proline and acidic-rich (PAR) protein family, a subset of the bZIP transcription factors. The encoded protein forms homodimers or heterodimers with other PAR family members and binds sequence-specific promoter elements to activate transcription. Chromosomal translocations fusing portions of this gene with the E2A gene cause a subset of childhood B-lineage acute lymphoid leukemias. Alternatively spliced transcript variants have been described, but their biological validity has not been determined. [provided by RefSeq, Jul 2008] (NCBI Entrez Gene Database, 3131)
Link: http://www.ncbi.nlm.nih.gov/gene/3131
